Organism: Homo sapiens
Source: DisGeNET, all sources
Class: Congenital Abnormality

Score below 0.1, mostly text-mined (10):
- LDLR (low density lipoprotein receptor)
- APOB (apolipoprotein B)
- PCSK9 (proprotein convertase subtilisin/kexin type 9)
- ADH1A (alcohol dehydrogenase 1A (class I), alpha polypeptide)
- APOA2 (apolipoprotein A2)
- APOE (apolipoprotein E)
- ABCC6 (ATP binding cassette subfamily C member 6)
- LDLRAP1 (low density lipoprotein receptor adaptor protein 1)
- FGF21 (fibroblast growth factor 21)
- LPAL2 (lipoprotein(a) like 2 (pseudogene))

Disease: LDLR mutation
UMLS: C3888506
